NKTR-171
Homo sapiens, Harmonizome dataset DGIdb Drug Targets 2026

Link: https://dgidb.org/results?searchType=drug&searchTerms=NKTR-171
Set type: drug
Association: protein-drug associations by data aggregation and curation
Measurement: association by data aggregation

Genes (10):
SCN7A SCN11A SCN3A SCN4A SCN2A SCN8A SCN1A SCN10A SCN9A SCN5A
